phenoxymethylpenicillin
Homo sapiens, Probes & Drugs

Targets (16):
- CYP1A2 (cytochrome P450 family 1 subfamily A member 2): biochemical pActivity 4.9
- CYP2C19 (cytochrome P450 family 2 subfamily C member 19): biochemical pActivity 8.2
- CYP2D6 (cytochrome P450 family 2 subfamily D member 6 (gene/pseudogene)): biochemical pActivity 5.4
- DACA: inhibitor; drug target
- DACB: inhibitor; drug target
- DACC: inhibitor; drug target
- FTSI: inhibitor; drug target
- LMNA (lamin A/C): biochemical pActivity 8.4
- MECA: inhibitor
- MRCA: inhibitor; drug target
- MRCB: inhibitor; drug target
- MRDA: inhibitor; drug target
- PBPA: inhibitor
- PONA1: inhibitor; covalent
- RORC (RAR related orphan receptor C): biochemical pActivity 4.6
- SLC22A8 (solute carrier family 22 member 8): cellular pActivity 4.31
